oxidoreductase activity, acting on NAD(P)H
Drosophila melanogaster, Gene Ontology annotations

Catalysis of an oxidation-reduction (redox) reaction in which NADH or NADPH acts as a hydrogen or electron donor and reduces a hydrogen or electron acceptor.

Identifier: GO:0016651
Parent terms: is a oxidoreductase activity
Child terms with annotated genes: NADH dehydrogenase activity (22); NADPH dehydrogenase activity (2); oxidoreductase activity, acting on NAD(P)H, heme protein as acceptor (4); oxidoreductase activity, acting on NAD(P)H, quinone or similar compound as acceptor (20); oxidoreductase activity, acting on NAD(P)H, oxygen as acceptor (4)
Aspect: molecular function
Evidence codes: IBA biological aspect of ancestor; IEA electronic annotation

Genes annotated directly (2):
- CG10700 (uncharacterized protein): enables, IBA
- CG4199 (uncharacterized protein): enables, IBA

Genes annotated directly: enables, IEA (7):
CG13667, mt:ND4L, ND-23, ND-30, ND-49, ND-49L, ND-75

Further genes annotated to more specific terms (22):
ND-20 ND-51 ND-24L CG7914 mt:ND2 CG5946 Cpr ND-20L mt:ND1 ND-51L1 mt:ND3 ND-51L2 Duox AIF mt:ND5 mt:ND6 mt:ND4 Pyroxd1 CG17221 Nox CG11257 ND-24
